# PIK3CG (phosphatidylinositol-4,5-bisphosphate 3-kinase catalytic subunit gamma)

Organism: Homo sapiens
Source: KEA3, GTEx.coexp library
Content: genes co-expressed with the kinase across GTEx samples

Co-expressed genes (300):
KIAA0825, PIK3R5, FYB1, ARL11, ACAP1, VSTM1, GRK6, TLR2, KCNE3, TLR6, SP110, GMFG, HLA-B, C5AR2, MSRB1, LILRB3, PIRAT1, GAPT, RIPOR2, EVI2B, SYK, LITAF, GRAP2, FAM157A, SELPLG,
HRH2, FRAT2, CARD8-AS1, TRAF3IP3, FGD3, JAML, SHKBP1, DHRS13, TREML2, OSCAR, GPR65, CD33, TREM1, QTGAL, ADAM8, NLRC4, HCG27, HK3, CASP8, SLA, CXCR2, CEACAM21, CD300LF, WAS, MKNK1-AS1,
H3-3A, CDC42SE1, CCR1, LST1, HCLS1, CDA, PTPRC, NMI, FUT7, LAT2, RINL, ITGB2-AS1, C3AR1, REM2, UBXN2B, PELATON, LILRA1, CSF3R, IMPDH1, NLRP12, RAC2, MXD3, NFAM1, RGS19, UNC13D,
ZNF230, DYSF, SIRPB1, NCF4, AOAH, LAPTM5, LCP2, RGS18, RHOG, FFAR2, ITGAM, ALOX5AP, DPEP2, CEACAM3, C3orf86P, COTL1, APOBR, KCNE1, PLBD1, FCGR2A, VIM-AS1, LINC02908, LRRC25, CYBA, SIGLEC7,
CYB5R4, LPAR2, CXCR1, MEFV, C19orf38, RGL4, PFKFB4, TUBB1, TNFSF8, BST1, LINC02285, CD300C, ITGAX, ARHGDIB, TPK1, STXBP2, CEACAM4, NAIP, TASL, TLR9, CST7, ALPL, ADGRE2, LINC00243, PIK3CD-AS1,
CYBC1, ARHGAP30, FCGR1BP, TAGAP, LILRB2, HCK, NCF2, PSTPIP1, CLEC7A, ADGRE1, TIPE2, PEAK3, CD53, VASP, RUBCNL, NCF1B, PGS1, PROK2, GPR141, ARRB2, HBA2, STK17B, CKLF, CD300LB, S1PR4,
RPS6KA1, C3orf62, LINC01270, IFNAR2, RASGRP4, PTAFR, SCML4, CSF2RA, GMIP, TLR1, ARHGAP25, LINC00937, SECTM1, SAMSN1, BIN2, IL18RAP, CLEC4A, RARA-AS1, LILRA6, SIGLEC14, ARHGAP9, FRAT1, NCF1, DOK3, GPSM3,
STX11, IL17RA, FMNL1, ITGB2, FPR2, LSP1, PTPRJ, SIGLEC5, SOWAHD, NCR1, SMAP2, PYGL, SLC12A9, CFP, CORO1A, GIMAP2, SELL, CRLF3, NFE4, HLA-C, CYTH4, IKZF1, ZDHHC18, PPM1M, TBC1D10C,
SNX20, B9D2, C1orf162, MNDA, IGSF6, IFITM2, XPO6, FCER1G, EFHD2, NFE2, PIK3CD, JAK3, ST8SIA4, TYROBP, ADGRG3, GPR132, TREML3P, PLXNC1, USB1, IL10RB, FERMT3, FPR1, GLT1D1, ST20, MSL3,
CIDEB, CCR2, SIGLEC9, PTPN6, MCTP2, VSIR, AGTRAP, CPPED1, TLR5, CR1, ARHGAP45, NCF1C, SLCO4C1, FCGR1A, LINC01410, TRIM21, CYRIB, C16orf54, ICAM3, DOK1, VAV1, PRAM1, MOB3A, CLEC4D, NHSL2,
RNF149, MILR1, ARHGAP15, SIRPB2, APOBEC3A, TBXAS1, LYN, APBB1IP, FGR, P2RY13, LCP1, LIMD2, GCA, TRIM25, ZNF467, TLR8, THEMIS2, ADGRE3, TNFSF13B, NPL, IL2RG, NCF4-AS1, PSMB8-AS1, SRGN, LILRA5,
CLEC4E, PILRA, S100Z, HBB, RIN3, NME8, TMEM71, SASH3, LUCAT1, AQP9, IGFLR1, ALOX5, AP5B1, SLC9A8, ZNF746, SPI1, MYO1F, PADI4, TNFRSF10C, LINC00528, SLC22A4, LILRA2, XKR8, CSF2RB, MYD88
